Regulon: HSF3 binding targets (part 1 of 2)
Species: Arabidopsis thaliana
Database: Plant Cistrome DAP-seq (O'Malley et al. 2016)
Family: HSF
Product: heat shock factor 3
GEO sample: GSM1925343
Assay: DAP-seq on PCR-amplified, unmethylated leaf genomic DNA
Peaks: 13425
Target rule: peak summit from 1,000 bp upstream to 200 bp downstream of the gene start

Genes with a peak near their start (3432):
PUM12, AT1G56415, AT1G11110, CPK14, CER2, AT1G59910, APRR8, AT1G60370, AT1G30290, CAC3, AT2G04046, AT4G32230, AT5G22310, AT3G50845, GAPC1, AT1G42190, CNBT1, AT3G42155, AT2G31920, PABN1, AT3G53220, Fes1A, FD1, AT1G67910, AT1G64330,
AT3G03160, AT1G57860, AT4G36195, AT1G36230, AT1G70185, AT3G46585, cPT1, AT5G56900, AT2G43450, AT1G51650, UKL4, AT1G63100, AT1G68230, RER1B, AT3G55910, AT3G48900, AT1G07885, AT3G17800, CYP97B3, MYB3R2, AT3G13310, AT3G25600, AT2G24300, AT1G38790, emb1688,
AT4G02690, AT3G02650, AT5G18330, AT2G22030, LCR56, AT2G46230, AT2G19582, AT5G58110, AT4G33910, EID1, AT1G15405, AT5G60170, OSB4, PSAD-1, AT1G32730, AT5G01160, FER3, AT1G23160, AT2G02795, ASF1B, AT5G64572, AT3G09585, FUT5, AT4G18080, AT1G65240,
AT2G38350, AtLEA4-1, AT4G31490, AT2G32060, AT4G27740, AT5G39120, AT1G10682, AT4G13992, AT4G16140, cPT4, CID10, ROPGEF14, FUS5, ALPHA-VPE, AT2G33655, AT1G66500, CPK19, AT5G16030, AT5G58790, AT3G09970, AT-HSFA7B, TPR8, AT2G18630, AT3G20590, SUC5,
AT2G40095, AT5G64170, ORS1, AT5G11130, LrgB, AT5G24080, AT3G49340, AT2G21200, AT2G38430, PBG1, AT5G10800, TPR2, AT5G43660, CKA3, FaTA, TO2, AT5G54095, AT2G23090, HUB2, AT4G03120, AT5G18850, AT3G48195, AT5G62910, AT3G01630, AT3G60060,
AT3G17130, AT5G60330, TBL7, AT2G36053, GSL05, AT4G23960, AT4G26180, AT1G61740, PRR9, AT2G06000, AT5G60700, AT5G42120, PLDALPHA3, RAC2, CSD3, MIRO2, UGP2, TUB4, TBL43, MST1, FPF1, AT5G26749, RRA3, AT1G75980, AT5G58330,
WEB1, AT5G58787, PAHX, AT3G52130, AT1G76780, AT5G22670, AT2G23520, NIP7;1, AT2G32520, SIC, AT5G58520, CR88, CPK32, AT5G36290, VTI13, DHAR1, AT5G35870, AT1G20800, IDD16, AT4G03830, AT1G09421, SHI, SS2, ASG1, AT5G39030,
SAR1, AT3G58660, AT1G03560, AT1G52825, TPS4, CAD9, SMAP1, AT1G60680, AT2G18180, AT5G37400, AT3G11070, SRF6, HCF173, TRFL7, AT1G62010, MCM5, PHT3;1, MIR169c, DSEL, AT4G30660, AT3G49830, HIT3, AT2G15292, AT4G14260, EXO70H5,
NOXY38, ILR3, AT3G57350, AT5G24240, AT5G14602, AT3G13070, AT5G46610, SWEET1, TED6, AT1G09625, AT3G13800, AT1G11660, AT1G05562, NTL, AT5G56960, AT1G67470, bbx23, AT5G43440, AT5G24593, AT1G66650, AT5G03560, AT1G66100, AT3G49730, AT5G56480, AT1G77815,
AT1G72660, AT3G10020, AT5G47229, AT2G04845, ABI1, AT5G02080, AT5G61510, PRR7, AT3G08670, AT2G39855, AT4G27654, SHB, AT4G10410, Hsp70-2, AT4G15640, ENODL12, AT3G54310, AT2G35585, AT2G33280, AT1G51340, AT5G35320, AT4G17250, AT1G19210, AT1G63660, AT1G31790,
AT5G46920, XIJ, AT5G18065, COL9, AT1G54050, AT2G15318, PFD6, AT1G80530, SHN2, DRT112, SBPASE, AT5G15550, ARI16, AT1G57906, AT5G55450, NRPB8A, STR18, SCL14, ENODL16, AT2G08986, AT5G46170, AT1G22950, LOS2, AT5G56910, AT5G45775,
HSFA7A, AT4G28480, AT1G18320, AT2G01920, AT2G19870, AT3G44400, AT5G02070, AT5G37350, HSP23.6-MITO, MSRB4, AT4G19590, CDS2, AT3G25013, FBA8, MCC1, AT1G23650, AT2G45060, MIR850, GSTF7, AT5G50270, UBP25, AT1G21770, AT4G36648, AT1G56345, CYTC-2,
AT4G13070, HD2C, AT3G44428, AT1G73400, EMB2765, AT5G55840, AT5G50010, AT5G66490, APX2, AT5G58510, AT4G26480, AT5G47420, AT1G56350, AT1G30070, AT1G67785, CYP718, DER1, AT1G26300, HDA05, AT3G20885, ERF5, AT4G22635, AT1G09740, AT4G17430, AT1G36240,
GRIK1, AT3G15909, AT5G66150, HIT1, AT5G53310, ANNAT3, AT1G11560, CPN20, AT4G30872, AT1G53770, ECA4, AT4G40040, AT1G08530, HINT3, AT3G13882, AT1G45246, OFP9, AT5G67010, AT2G34270, RH39, MIR398c, AT2G29070, CPZ, AT4G02230, AT3G55646,
AT2G24680, GulLO4, AT2G42770, ABCG6, CSA1, AT1G66245, CAX3, PLA-I{beta]2, AT3G48400, AT2G45500, AT4G39363, AT1G14990, AT5G66480, AT5G55290, AT5G46140, LTI65, AT4G30845, AT1G20810, AT1G04645, AT5G46970, AT4G32580, AIR3, AT5G45630, AT3G46206, ACS7,
AT1G29540, AT4G13620, AT3G59210, AT1G23880, AT5G02170, APX1, AT3G09480, CRK39, FRS3, AT4G21450, AT1G21560, EXO70A3, SLP3, AT1G79190, AT2G39790, AT2G24285, AT1G80870, PNM1, AT4G02910, SWI2, AT4G37100, AT2G46580, AT5G64640, ATERDJ3A, AT2G38780,
ECT6, MIR172a, AT5G65015, AT1G74580, HOS15, AT1G34070, AT4G18450, AT1G29820, AT2G05185, AT5G61820, AT5G02060, AT5G48710, RHC1A, VPS28-2, PARC6, AT3G13230, AT5G20580, AT3G14981, AT3G29630, AT5G20060, AT4G26542, AT3G02930, AT5G06480, PEX11C, OPT2,
AT2G02050, DRG1, AT3G49820, ACHT4, TBL5, AT2G41910, AT4G12405, MSH1, AT5G42740, RIC6, GolS1, RRP41, AT1G16040, AT5G02725, STOMAGEN, AT1G66553, AT5G60130, PDX1.2, AT1G15900, AT5G45780, AT5G12000, AT4G02620, CEN2, AT4G39361, AR192,
SK18, PCS2, AT5G14020, TOM22-I, DGD2, AT4G32790, TGA6, TBL2, AT1G09620, AT4G22760, AT5G18730, AT4G23880, AT5G41960, AT3G07150, AT5G52990, AT5G52540, AT2G21120, EDA30, AT5G53100, PPa6, AT3G53600, AT3G26855, AT4G02920, ABCF1, AT1G24050,
AT5G39770, AT1G19290, AT3G56420, AT1G33925, AT5G48480, AT1G79390, AT5G37490, MAPR4, AT5G04610, AT5G64250, AT5G55970, AT5G62620, AT3G25120, AT2G18720, AT1G74240, AT2G04700, SPP, AT4G33870, AT5G09960, AT3G25719, AT3G26115, CXXS2, AT3G57360, AT2G20940, CYP735A1,
AT1G61100, AT2G33510, ECT1, DDB2, PCL1, TRANS11, AT1G03280, AT5G04710, AT1G26270, AT5G41950, MIR843, UBA1A, AT2G04850, AT2G17036, HSP101, CHR11, AT5G25415, AT1G24130, HRD, AT4G39560, MCA2, AT4G22360, AT3G46750, AT1G14048, AT3G11060,
AT3G28530, RAPTOR2, AT1G15970, AT5G11027, AT1G45244, AT1G15250, NAT12, TIP3;1, GB2, AT5G48680, CKB3, AT4G30940, AT1G27135, AT5G39480, AT2G32760, AT3G01030, DREB19, TTL3, SEC5A, AT5G27300, MYB51, ARF13, AT2G27060, AT5G20820, HR3,
AT2G25330, AT3G25720, ST2B, AT4G18740, BGAL9, AT1G62950, SPPL2, AT1G22767, AT3G60540, AT2G06541, AT5G07650, AT4G31510, AT1G78140, AT3G57780, AT2G33509, SOT17, AT2G25740, AT4G01260, BCB, MLP328, G3Pp1, SIS3, VHA-C3, PP2-A15, MT2A,
AT5G42825, AT1G62680, FRS7, GSL03, AT1G37000, EMB1241, SCI1, AT1G31960, ULP1B, AT4G31620, UVR3, AT5G44900, AT1G30880, LRL3, AT5G59410, U2B'', AT4G23860, AT2G17170, AtCDC48B, SAUR28, AT4G14342, PRORP1, AT5G04670, RLP48, DCP1,
AT3G56250, RABA3, AT2G42670, AT1G22110, AT1G24030, AT4G20160, AT1G62730, AT1G74130, AT1G32920, AT3G02460, PSK6, AT5G04267, PEX13, AT3G48540, RTFL20, AT5G39460, BHLH92, GI, AT5G23110, AT3G26430, RPT2b, AT1G51020, AT2G28020, AT4G34555, AT1G04650,
DEG1, AT4G04260, emb1381, AT1G09150, AT1G29530, ATECP31, AT2G31810, UGT73B2, AT4G22350, AT3G09980, AT1G54500, ENODL17, AT5G37420, AT4G10330, HSP70, AT3G14970, PEPC1, PDLP8, TRM3, AT2G47100, AT1G19110, AT3G13410, AT5G34882, AT5G15510, AT5G45170,
AT1G29030, AT1G22960, RAP2.2, AT3G59290, AT1G01355, AT2G36360, AT5G06030, AT4G09300, MIR167a, AT5G58420, MIR167d, AT5G35960, AT1G30430, HSC70-1, AT3G27025, AT5G43950, AT1G18170, AT1G13350, FLD, AT5G08415, AT4G21110, AT1G71000, CRK12, AT1G47350, MIZ1,
J3, AT1G76280, AT3G25910, SKIP5, AT4G37420, AT4G26290, TLP4, AT5G52495, EMB269, FMN/FHY, AT2G19280, AT2G45320, AT2G47740, AT3G04130, AT3G18779, MIR781a, AT1G72540, AT3G26922, AT5G39800, AT2G13547, VIM1, AT2G32910, LGT8, AT4G32960, AT1G11990,
AT5G48385, AT3G17155, AT1G72490, LYC, AT4G39235, COBL10, PQL3, AT2G36730, TRX z, ATE1, AT3G03030, AT1G05870, SNL1, AT5G65687, TUA2, AT2G03660, AT3G49320, AT1G49930, PDE338, AT2G18670, AT2G34370, AT5G59610, MAP1D, UBA 2, AT1G07795,
AT5G25930, SPX2, AT5G07380, AT5G06550, AT5G51740, AT2G17043, AT2G47570, AT4G01310, AT3G16840, AT1G57765, AT5G40860, AT1G52550, AT1G63360, COBL2, TBL45, AT1G25460, TUF, AT1G10040, AT3G60180, AT3G15420, AT1G16000, SNL5, AT1G12540, AT2G42750, AT3G45810,
BIL4, GXM2, AT1G08110, AT5G10320, AT5G02815, AT4G19645, AT5G53150, AT2G41950, LUL2, RTM2, AT1G71810, APX6, AT1G06923, UBL5, ASL15, GAUT12, CYP71A24, AARE, AT2G01710, AT2G43370, AT4G11160, NRAMP1, AT5G41620, AT1G72100, AT5G13030,
AT1G54850, AT4G33980, AT3G01185, AT5G09780, PKT3, CP12-2, RRC1, AT1G74875, CPN60A, AT1G05410, AT5G19350, UXS3, E2F1, NDPK2, SK32, HSP60, AT2G18190, AT2G24513, AT5G44690, ZFN1, AT4G36430, PP2-A12, ABCA10, AT4G06479, LACS8,
AT5G43190, AT4G28430, AT4G31060, AT1G48610, MIR863, AT1G77030, AT1G11550, AT1G18740, FIB1, AT5G10410, CAF1b, AT5G04700, AT2G17020, AT2G32470, AT5G02430, RTFL5, AT3G12460, ARLA1C, AT1G17030, AT5G44230, PAB1, AT5G22720, IRE, AT5G52090, AT4G08230,
AT5G50220, AT4G17585, AT5G13370, AT1G21340, SUC1, CIPK15, AT5G38020, AT2G43200, AT2G41080, AT4G23510, AT5G27290, HAL3A, AT2G44530, AGO3, EIF3E, AT5G50011, AT3G45851, AT1G55530, AT4G38690, AT3G50373, AT1G22190, AT4G35263, GLR2.7, NFD3, CYP77A6,
EPF2, AT4G18720, AT4G08263, AT3G61340, AT3G27930, AT3G62907, CDKC2, UBP20, AT4G29980, AT4G31650, AT5G40645, AGP21, AT2G44525, AT4G08270, RHL2, AT1G68180, AT1G03150, AT5G58530, AT1G08985, RPN12a, AT1G55980, EMB3120, AT5G12900, AT2G41945, AT2G21810,
AT1G64185, AT5G39535, AT3G11450, AT4G27652, CNGC14, AT4G32360, SAY1, AT5G51440, AT3G26890, AT5G14330, AT2G02750, AT1G29640, AT5G03050, UBP7, AT3G04903, AT5G43140, AT2G18530, P4H2, AT1G05894, AT1G02816, AT3G63270, AT3G60040, AT1G72190, AT1G27090, AT5G28560,
AT1G52630, AT1G76170, AT1G53540, AT4G16460, AT1G56045, ATOZI1, AT2G35820, SOT7, PMEI5, VAG2, AT4G33666, EBS1, AT5G42150, AT1G49938, AT2G36690, FUM1, AT2G46915, SRO5, AT5G10740, AT1G14205, CAT2, AT2G25320, AT3G59980, AT5G41992, ENDO3,
AT3G53670, emb2184, AT4G03610, AT3G09800, AT4G38552, GILP, AT1G80000, AT1G77570, AT5G40410, AT4G30490, TIN1, AT3G60805, PGLP2, AT3G52285, AT5G12040, AT3G03847, AT2G31215, AT5G04980, PHO1, ISI1, TRM10, AT1G61470, AT3G60810, AT2G21980, ASN3,
AT1G29810, AT2G35460, AT1G80230, AT1G65090, AT5G24250, TAA1, FH, AT4G15660, SAL2, STZ, ABCG1, AT4G05240, AT1G06020, AT1G47570, CYP94B3, ckl4, AT3G24110, AT1G16705, AT2G41650, CML23, AT1G67000, AT1G14910, AT5G43185, MEF7, AT2G28605,
GORK, AT5G02811, AT2G36885, GTB1, BPC4, CAD5, HSA32, AT1G69630, AT5G58375, AT5G07740, IDH-VI, SUB1, AT2G43620, AT4G10000, AT2G26865, AT4G00170, AT3G03320, ACR12, AT2G03020, bZIP58, AT5G52970, AT2G44020, AT3G46390, AT5G64830, HSP81-2,
DGK1, AT5G48760, ABO6, AT1G79950, AT3G06545, AT5G42170, AT3G50810, PPC2, AT5G52780, AT5G39024, D2HGDH, AT2G25950, AT3G05675, KCS7, OFP4, AT4G12334, LYM3, RTFL17, AT5G46450, AT1G22200, AT-HSFA5, AT2G39725, AT1G44990, AT4G14300, PDE320,
AT4G17440, RHL41, AT1G05430, AT4G27680, AT4G28400, AT5G59530, RBR1, NAC024, AT5G46300, HDS, KAT1, OBF5, AT3G19520, AT1G34420, AT2G34620, AT3G45440, AT2G03822, Hsp70b, AT3G09570, AT2G43160, AT2G44670, AT2G32820, AT1G74570, AT1G15760, AT3G09490,
AT1G32280, AT1G14070, AT1G29580, AT3G24260, AT5G46150, AT4G34930, CYP96A2, AT3G52710, CYP81D11, POR C, AT2G22580, AT2G36030, AT1G53410, AT4G03635, AT4G35025, AT2G29500, AT3G53960, AT1G19450, AT1G80520, AT5G65840, AT1G62290, J2, TET10, AT5G37280, AT2G19310,
AT1G33490, AT5G19840, AT5G19240, AT3G21210, DRB4, NF-YC2, AT1G55200, AT3G43623, AT5G27440, AT2G38840, 3BETAHSD/D2, BPC5, EMB1793, AT5G16550, AT4G21445, AT3G04997, AT4G00905, AT3G53550, AT3G11320, TRM18, GAMMA CA1, PUM14, AT1G45403, AT2G19270, AT5G21020,
RPP4, AT2G25500, AT1G80700, NUDT9, PRE5, AT1G02813, AT5G56670, AT4G21010, LEA4-5, KEA6, AT5G22530, AT1G66290, AT1G75335, AT4G29070, PRK4, AT3G06210, AT4G14270, HSD3, AT1G52060, AT5G52960, GR1, AT3G50825, ATN, AT5G05830, AT2G20790,
AT2G37220, AT2G23910, AT4G37560, PPAN, NF-YA5, AT1G12845, AT4G32610, AT2G36930, AT1G26660, AT3G50560, AT2G41415, CLF, AT4G17616, AT3G51720, AT4G34290, AT2G44600, GR-RBP5, AT5G32440, EMB2753, AT4G09770, TOPP7, AT4G15680, AT3G56590, AKR4C11, SDR1,
AT5G07810, AT5G45472, AT1G18310, PPa3, AT5G18040, ROPGEF12, AT4G12340, AT1G51530, AT4G00390, AT4G10110, WRKY9, AT5G52950, AT3G62260, AT2G31902, AT5G61830, MAC5A, PAI1, AT3G07470, AT5G15500, AT5G01440, AT4G22517, AT3G17350, AT5G35450, AT3G11395, AT4G39020,
AT1G35350, AT5G42220, AT3G13420, AT1G64295, AT1G07330, AT1G15430, AT2G30480, AT4G09775, Hsp89.1, AGP12, AT4G15420, AT4G08310, NF-YB13, VDAC3, AT3G15890, MTHSC70-2, AT2G34060, HSFA2, AT5G24820, VPS11, AT1G80780, AT5G43822, AT3G06660, RPP13, PAO2,
FKF1, AT3G17500, AT1G69030, Hsp70-15, AT5G42510, AT1G21350, PMZ, GLE1, S6K2, AT3G19120, AT2G43560, AT2G29510, AGP19, AT2G07687, AT1G06810, AT1G12870, TTG1, AT4G25692, AT2G40290, AT1G14120, AT4G01570, TOPP1, BSM, AT5G48040, AT1G69250,
GAE6, AT3G60710, AT1G74220, ABP1, LOX3, TEL1, AGL51, UBC33, DSK2, AT5G36228, AT1G07400, AT1G35400, TPR5, CM2, AT2G40310, ATS9, PHT1;8, AT2G34357, COPT6, AT5G11412, CPN10, RPL3B, PTAC7, AT1G45242, AT4G25210,
AT2G37000, AT4G39675, AT3G21470, AT2G36355, AT5G63195, AT4G33660, AT4G16008, AT2G02570, AT1G19715, AT1G02290, AT2G05755, MYB67, AT3G27555, BRIZ2, Cpn60beta3, OCT6, AT5G01260, MLP329, CSLE1, AT2G04520, BGLU7, AT2G20805, AT3G05130, RTFL12, AT4G18300,
AT2G03380, BGLU18, AT3G07350, RABB1a, AT1G63250, SYNC1, MGT2, AT4G35220, AT5G19920, AT3G53830, AT3G10815, ATR2, AT1G78150, AT3G26070, AT2G30000, MGT3, PHYLLO, AT4G16930, AE7, AT5G03980, CHUP1, AT4G39300, MYB53, PBF1, AT1G71170,
TOC75-IV, AT5G60150, SULTR3;2, AT5G10695, AT1G29480, INT3, RAN2, AT3G25950, UPS5, RBP47B, AT4G25550, AT1G63540, AT4G19045, AT1G26900, AAE17, AT1G02740, TAF7, AT4G16550, AT2G23093, TAF4B, AT5G03460, AT1G27270, MSL6, RABG3B, AT3G25580,
SPDS2, NRPB6A, AT4G14840, AT1G76840, AT2G46850, AT1G19040, PUM2, ORP3C, AT2G25510, AT3G13010, PHT1;6, AT1G70949, ARLA1A, ETFBETA, AT5G57747, AT4G05430, AT1G13850, SDG37, TIP, AT5G05990, AT2G37478, AT5G17410, AT2G01023, CNGC9, AT3G57220,
AT5G53635, CYP71B25, SOS5, RIC1, AT5G18970, AT1G53350, NAC065, BPC6, AT5G01650, IKU2, RHON1, AT2G41160, TAF4, AT3G55240, LYM1, AT1G32610, AT1G48220, AT4G29490, GPAT6, AT5G52010, PFA-DSP4, ER-ANT1, AT5G09655, RAC3, AT1G52315,
AT5G35688, QWRF7, ENT6, BAG6, MGT9, AT2G25910, nMAT1, ASG4, AT1G02890, AT1G48830, UGT84A3, MBD8, AT1G23910, AT5G43960, AT1G64050, LIS, AT2G20465, SDH5, AT4G02541, AT5G60160, AT4G30500, EXPA16, MYB119, AT2G36940, ABCA12,
AT3G54120, CYP81D8, AT4G39750, AT3G09440, PHYE, NTL9, AT5G66500, AT5G23480, AT5G03400, AT3G01760, SYN1, AT1G68930, AT1G21670, HSP17.6A, AGD2, AT3G10210, AT3G21295, AT2G48060, AT1G29960, PAA2, AT3G24330, AT2G16870, AT5G21070, AT2G03550, AT5G04750,
AT4G14170, NUP1, PSAT, RHC2A, HSP18.2, AT3G05835, ABCB20, AT5G56570, AT4G38060, AT3G26960, PFK3, MKS1, FBA6, AT5G41250, AT1G69460, PSBO2, AT3G12150, AT1G64490, ZFP10, AT5G47830, AT3G20220, RIN1, AT1G74448, AT5G40400, AT3G15110,
AT5G58480, SGP2, AT5G25100, CLPP5, IGMT4, AT3G07290, CDPMEK, AT5G57860, AT2G34240, MPL1, AT5G06790, IAA31, AT1G34042, AT3G25680, AT1G45332, FLA1, AT1G21550, CYP71B28, AT1G30300, AT1G52560, AT5G37050, RPN1B, AT1G01450, LCR55, EOL1,
AT5G46600, EDR1, AT3G22470, RPS18C, AT5G40981, AT2G05600, AT4G23493, AT5G18090, FAB1C, AT3G46490, AT2G24880, CYCB3;1, AT1G18990, AT1G29070, AT4G39366, AT1G03140, AT2G42940, EXO70G2, AT5G20447, NTMC2T5.1, AT1G18060, AT3G09450, AT1G27570, UMAMIT7, PIR121,
AT4G27380, U2AF35B, AT5G45060, VPS26B, AT4G26790, AT1G67450, AT5G22340, AT3G50690, AT3G52460, AT4G27657, AT5G05710, OTC, AT5G39240, RS2Z32, AT1G79870, AT1G80200, AT1G74929, SKS1, AT3G15710, SUS6, RUG1, AT5G03435, OTLD1, AT5G25790, AT1G03740,
AT3G11385, HSBP, AT2G09795, AT3G20170, AT5G38790, AT1G78560, UGLYAH, CPSUFE, AT1G77420, AT3G20760, LON1, AT3G01313, AT1G51320, EMB1789, AT3G09405, AT4G21020, NIC2, GFAT, AT3G15930, AT3G01590, AT2G46540, AT3G46210, AT4G29640, AT3G43120, SWC2,
SEC6, AT1G11905, AT1G74320, AT5G65030, WAK3, AT3G04300, CER7, AT1G04684, PSBW, AT2G31218, AT1G47410, AT2G28060, AT2G14160, AT1G32670, AT1G68700, AT3G15770, HSL2, RABA2b, AT3G48220, AT1G76810, TIL, U2A', Cand1, ABCI11, MTO3,
AT1G34041, AT5G14050, AT5G54660, SLAH2, AT5G43200, EDA14, CK1, AT3G62360, TCH3, AT5G11410, AT1G65250, AT3G17780, AT3G52240, AT4G23680, AT5G57910, AT4G03250, AT5G23180, AT5G60964, AT3G20230, AT3G24516, AT3G11810, AT2G31490, AT2G47720, ZAT7, AT4G24760,
AT5G57250, HSF4, AT4G04340, AT1G31130, AT5G04550, CYP71B5, AT5G05530, AT2G15240, AT5G54165, AT1G02700, WOX5, HSP70T-2, RANBP1, PGM3, AT2G46900, ATSYTF, AT2G25870, AT3G16750, AT3G56550, HIS4, CYCB2;2, PSK4, ACLB-1, GLY2, AtRZ-1b,
AT3G21000, CYP71B34, AT1G33500, RHM3, SNX2a, AT2G36580, AT3G27590, NLP1, AT4G30650, AT1G31335, AT3G25750, AT5G19480, AT4G26385, AT5G44065, AT5G01390, DOT2, LOI1, AT3G57480, TBL21, FYPP3, MKP2, AT4G09920, AT5G66080, FER4, AT1G01920,
SCRL4, ARPC4, AT2G33735, AT1G69330, AT5G43410, RANGAP1, SZF1, WRNEXO, LpxD2, INO80, CYCD1;1, RPA32B, AT1G18265, ATCSLB05, AT3G25150, AT4G02660, AT3G62560, GSTF6, AT1G20920, AT5G60090, AT5G14011, AT3G20180, AT4G37130, NADP-ME1, AT3G50860,
AT1G56085, DAR6, TOM7-2, CLPB4, AT5G62030, AT5G46160, AT1G16640, AT4G33550, AT5G43550, AT4G01030, AT5G64395, AT1G07840, AT3G55795, AT3G04050, AT1G30475, AT5G59700, AT1G65200, AT2G05645, AT1G02965, AT5G13400, AT4G28740, AT1G67690, APX3, AT4G02140, TTL4,
AT1G50140, AT5G48575, LBD39, FIB, AT5G43620, MCM8, ABCE3, AT2G39415, AT3G58150, AT1G49980, COAD, AT3G06962, EGL3, GUN1, IDH-V, NDB4, EYE, AT4G24805, AT5G15820, AT1G44608, AT1G20405, AT3G01311, AT2G17650, AT4G10320, AT1G26815
